Diagonal band nucleus
Mus musculus, Enrichr library Allen Brain Atlas

Set type: genes expressed above or below the brain average in a brain structure
Resource: http://www.brain-map.org/

Up-regulated or higher (301):
Abcc6, Acer3, Acoxl, Acsm5, Adam28, Adcy5, Adh7, Adora2a, Akr1b10, Alcam, Aldh16a1, Aldh1l2, Alox12, Alppl2, Alx3, Angptl7, Arg1, Arhgap28, Arl6, Armcx3, Art4, Art5, Aspn, Bcl2l10, Bet1,
Bik, Birc3, Bpifb1, Btf3l4, C11ORF65, C11ORF85, C12ORF60, C14ORF180, C1qtnf3, C2ORF44, C6ORF211, Cabyr, Cpb1, Cartpt, Castor1, Cav1, Ccl19, Ccn4, Cd74, Cebpe, Chad, Chek1, Clcc1, Cldn8, Cln3,
Cmtm7, Cngb3, Cnn1, Cox15, Crabp2, Crip1, Ctns, Cxcl10, Cyp24a1, Cyp26a1, Ddo, Dedd2, Degs2, Derl2, Dpp4, Dppa4, Drd1, Eaf2, Ebf4, Efhd1, Elfn1, Elovl3, Eno4, Eppin, Eps8l1,
Epx, Esr1, Etfdh, F2, F3, Fabp1, Fance, Fgd6, Fgfbp1, Foxl1, Fstl5, Ftcd, G6pc1, Gad2, Gal, Galnt4, Gbx1, Gjd4, Gnai3, Gnrh1, Golga5, Gpc3, Gpr149, Gpr83, Gpr88,
Gprin3, Gpx6, Grk1, Grtp1, Gsta3, Gtf3c5, Ngb, Gtsf1l, Guca2a, Hand1, Haus4, Heatr6, Hhat, Hoxa10, Hpdl, Hscb, Hsd3b7, Htr1a, Htr3b, Htr4, Idh1, Ifit1bl2, Igbp1, Il13ra1, Il17b,
Il1b, Il1rl1, Insrr, Isl1, Islr, Isoc1, Itgam, Jmjd8, Kcne4, Kcnip1, Kdm4d, Kif18a, Kiss1r, Klhl10, Klhl5, Klk10, Kmt5c, Krt14, Krtcap2, Kti12, Lamc3, Lancl3, Lcn2, Lenep, Lhx6,
Lims2, Lox, Lrrc38, Lrrc40, Lrrc55, Magt1, Mchr1, Mcm8, Meox2, Mettl1, Mn1, Mogat1, Mpo, Mustn1, Mypn, Mzf1, Mzt1, Naaladl2, Ngfr, Nhej1, Nphs2, Nr2c1, Ntrk1, Nudcd2, Nufip1,
Nupr1, Odf1, OR1I1, Or52i2, Or6s1, Orc5, Ovgp1, P2ry10, Pabpc4, Pacrgl, Pah, Panx3, Pcdhac1, Pck1, Pde10a, Pdia5, Pdik1l, Pebp4, Peli1, Pgc, Pik3cg, Pla2g3, Plac1, Plbd1, Plin5,
Pold1, Polq, Postn, Ppp1r2, Prap1, Prkab1, Psma8, Ptpn13, Pwp1, Rab3b, Rala, Ranbp6, Rbbp6, REG1A, Rgs9, Ric8b, Rin2, Ripk3, Sardh, Sass6, Scara5, Sectm1b, Sema3c, SERPINA1, Serpina10,
Serpina9, Sertad4, Sfrp2, Sft2d2, Sgcd, Sh3tc1, Shh, Shq1, Shroom1, Sigirr, Slc10a4, Slc13a1, Slc18a3, Slc22a2, Slc25a24, Slc25a32, Slc26a2, Slc2a9, Slc5a11, Slc6a1, Slc6a13, Slc6a18, Smtn, Snx20, Spag11b,
Spata9, Spcs2, Spink1, Stab1, Stil, SULT1C3, Sycn, Syde2, Sytl5, Tac1, Tacr1, Tacr3, Tap1, Tap2, Tcerg1l, Tcf21, Tcl1, Tent5b, Terf1, Timd4, Tmc7, Tmem161b, Tmem176a, Tmem190, Tmem65,
Trat1, Tslp, Ttll4, Twsg1, Txnip, Txnrd2, Tyms, Uba1, Ufsp1, Ung, Upb1, Vangl2, Vav1, Vsig2, Vwa5a, Wdpcp, Wdr46, Wnt2, Zbp1, Zcrb1, Zdhhc11, Zfp346, ZNF658, Zp2, Zscan20,
Zswim2

Down-regulated or lower (300):
6430548M08Rik, Aard, Abcb8, Ablim1, Adcy9, Adgrg4, Adora1, Aifm3, Ak8, Aldh7a1, Allc, Amz1, Anks1, Ap1g2, Apaf1, Apbb2, Arap1, Arfip1, Arhgef37, Arl6ip4, Arl8b, Armc6, Atg4b, Atp4a, Atp9b,
Bace1, Bend6, Bicdl1, Blnk, Btbd1, C10ORF88, C11ORF95, C16ORF58, C2cd2, Camta2, Carmil2, Casc3, Cbx4, Cbx8, Ccdc43, Ccnl1, Cd164l2, Cdh22, Cdk5rap2, Cdr2, Cip2a, Clasp1, Clk3, Cnot2, Cox18,
Cpa6, Cript, Csnk1d, Ctdnep1, Cxcl3, Cxxc5, Dapk3, Dcaf6, Dcakd, Ddx49, Dhrs3, Dhx37, Dixdc1, Dok4, Dolk, Dpy19l1, Ebag9, Edem3, Ei24, Eif4b, Elavl1, Eloa, Elovl7, Elp4, Eml1,
Esrrb, Fam8a1, Fbxo31, Fgf13, Fhip2a, Folr1, Foxk2, Fyttd1, Galnt9, Gfod1, Gigyf2, Glis3, Glrx3, Glrx5, Gls2, Gls, Glt8d2, Gna12, Gnb5, Golga1, Golt1b, Gpr108, Grm8, Haus5, Hecw1, Herc2,
Hexa, Hilpda, Hipk2, Hmbox1, Hmx3, Cpd, Hoxc5, Hoxd1, Hs6st1, Htra2, Inhbb, Invs, Itga6, Itga7, Katnb1, Kcnh7, Elk1, Kcnj3, Kcnq2, Kctd3, Kif1c, Kif20a, Kif5b, Klhl4, Lig3,
Limch1, Limk1, Lrrc4, Ltn1, Maea, Mapk1ip1l, Mapkapk2, Mapkapk3, Marchf9, Mbd1, Med12, Med20, Med24, Mex3a, Micall1, Mon1a, Mrpl41, Mrps34, Mtch2, Mthfsd, Mtrr, Mylk3, Myo7a, Naxe, Ncbp2,
Ncoa7, Nell1, Nfic, Nol10, Notch1, Nox3, Npnt, Nr2f1, Nrn1, Nsrp1, Ogfrl1, Orai2, Osgin2, Otop3, Parg, Pcdhb6, Pclo, Pcsk6, Pdgfa, Phrf1, Pi4k2a, Pim3, Pla2g5, Pla2g7, Plcxd3,
Plxdc1, Poglut1, Polr1c, Polr2a, Polr2f, Polr2j, Polr3k, Porcn, Pou4f1, Ppard, Ppfibp2, Ppil3, Ppp2r3c, Prcp, Preb, Prox1, Psmb3, Psmf1, Ptpdc1, Ptpn14, Purg, Pycr3, Pygo2, Qtman, Rad1,
Ranbp3, Rbfa, Rhoj, Rnf217, Rora, Rpa1, Rpgrip1, Rras2, Rtn4r, Rufy1, Rwdd1, Sae1, Samm50, Sanbr, Sars2, Sart1, Scamp1, Sec24b, Sema7a, Septin7, Sgcg, Sgms2, Sgo1, Sh2b2, Sh3gl1,
Sh3gl2, Shox2, Shprh, Slc11a1, Slc16a6, Nat2, Slc72a1, Snf8, Snn, Spin4, Srl, Srp19, Ssna1, St3gal6, Stard10, Sv2b, Sypl1, Taf1a, Tbata, Tbc1d1, Tbx21, Tbx22, Tcf19, Terf2ip, Tfap2a,
Timm10, Tlx3, Tmem170, Tmem216, Tmem43, Tmem8b, Tmtc3, Tnks2, Tns2, Togaram1, Tomm22, Traf3, Trim65, Trpv6, Tsen2, Tspan12, Ttc19, Ttc33, Ttll7, Tubb2b, Tubb4a, Ube2g1, Ube3c, Ube4b, Ubxn11,
Uncx, Ush2a, Vax2, Veph1, Vgll4, Vps13a, Vps25, Wdfy1, Wdr89, Wnt9a, Wwc1, Zbtb4, Zbtb6, Zc3h7b, Zcchc2, Zdhhc21, Zfp128, Zfp142, Zfp407, Zfp608, Zfp609, Zfp704, Zfpm2, Zkscan6
